WRKY27 binding targets
Arabidopsis thaliana, Plant Cistrome DAP-seq (O'Malley et al. 2016)

Family: WRKY
Product: WRKY DNA-binding protein 27
GEO sample: GSM1925701
Assay: DAP-seq on native, methylated leaf genomic DNA
Peaks: 2857
Target rule: peak summit from 1,000 bp upstream to 200 bp downstream of the gene start

Genes with a peak near their start (1149):
AAE18, ABCB11, ABCB12, ABCB24, ABCG30, ABCG41, ABCG42, ABCI12, ACD6, ACLA-1, ACLA-3, ACO2, AGD1, AGL66, AGL91, AGO4, AGP11, AGP30, AGP6, AKR4C10, ALAAT2, ALD1, ALF5, ALPHA DOX2, AMSH1,
AMT1;1, AMT1;3, AMY2, APL1, APRL5, ARFA1E, ARSK1, AT1G02360, AT1G03030, AT1G03370, AT1G03590, AT1G04420, AT1G05575, AT1G05700, AT1G06330, AT1G07160, AT1G07170, AT1G07175, AT1G07200, AT1G07473, AT1G07476, AT1G08210, AT1G08340, AT1G09195, AT1G09410,
AT1G10040, AT1G10050, AT1G10180, AT1G10385, AT1G10900, AT1G11490, AT1G11500, AT1G11540, AT1G11920, AT1G11925, AT1G12030, AT1G13000, AT1G13010, AT1G13310, AT1G13480, AT1G13485, AT1G13550, AT1G14390, AT1G15530, AT1G15540, AT1G15885, AT1G15890, AT1G16100, AT1G16225, AT1G16930,
AT1G17230, AT1G17600, AT1G17610, AT1G17640, AT1G17850, AT1G17860, AT1G18382, AT1G18940, AT1G19380, AT1G19390, AT1G20310, AT1G20515, AT1G20640, AT1G21928, AT1G22200, AT1G22330, AT1G22520, AT1G22550, AT1G23510, AT1G23710, AT1G23840, AT1G24320, AT1G24330, AT1G24440, AT1G25390,
AT1G25460, AT1G26100, AT1G26380, AT1G26390, AT1G26410, AT1G26690, AT1G26930, AT1G27170, AT1G27180, AT1G27890, AT1G28250, AT1G28710, AT1G28740, AT1G28750, AT1G28790, AT1G28800, AT1G28810, AT1G28840, AT1G28850, AT1G28860, AT1G28870, AT1G28930, AT1G28940, AT1G28950, AT1G28980,
AT1G28990, AT1G29160, AT1G29179, AT1G29180, AT1G29730, AT1G29740, AT1G30550, AT1G30720, AT1G30780, AT1G30860, AT1G31090, AT1G31220, AT1G33230, AT1G33610, AT1G33840, AT1G33880, AT1G34050, AT1G34320, AT1G34570, AT1G34750, AT1G36970, AT1G43680, AT1G44020, AT1G44160, AT1G45015,
AT1G45229, AT1G45238, AT1G45240, AT1G45242, AT1G45244, AT1G47497, AT1G48070, AT1G48080, AT1G48220, AT1G48640, AT1G48970, AT1G49000, AT1G49032, AT1G49390, AT1G49870, AT1G50180, AT1G51370, AT1G51790, AT1G51805, AT1G51820, AT1G51823, AT1G51850, AT1G51860, AT1G51890, AT1G52200,
AT1G52710, AT1G52720, AT1G53325, AT1G53330, AT1G53350, AT1G53366, AT1G53370, AT1G53633, AT1G53635, AT1G54240, AT1G54355, AT1G54700, AT1G55430, AT1G55440, AT1G55450, AT1G55460, AT1G55535, AT1G55700, AT1G55750, AT1G56460, AT1G58060, AT1G58070, AT1G59570, AT1G59910, AT1G60420,
AT1G60783, AT1G60830, AT1G61270, AT1G61400, AT1G61750, AT1G63230, AT1G63580, AT1G63740, AT1G64385, AT1G64830, AT1G64840, AT1G64890, AT1G65481, AT1G65483, AT1G65486, AT1G65500, AT1G65690, AT1G65845, AT1G65850, AT1G66780, AT1G67620, AT1G67635, AT1G67930, AT1G68140, AT1G68872,
AT1G69450, AT1G69520, AT1G69900, AT1G69980, AT1G70420, AT1G70810, AT1G70970, AT1G71080, AT1G71200, AT1G71691, AT1G71910, AT1G72060, AT1G72290, AT1G72860, AT1G72870, AT1G72880, AT1G73740, AT1G73875, AT1G73970, AT1G74300, AT1G74790, AT1G75710, AT1G76070, AT1G76120, AT1G76780,
AT1G77122, AT1G77290, AT1G77770, AT1G78190, AT1G78530, AT1G78780, AT1G79570, AT1G80450, AT2G01010, AT2G01023, AT2G01740, AT2G01790, AT2G02610, AT2G03810, AT2G05140, AT2G06025, AT2G08986, AT2G13665, AT2G14878, AT2G15780, AT2G15830, AT2G16530, AT2G17043, AT2G17760, AT2G19010,
AT2G19050, AT2G19060, AT2G20830, AT2G20835, AT2G21480, AT2G21840, AT2G22030, AT2G22230, AT2G22650, AT2G22795, AT2G22880, AT2G23200, AT2G24130, AT2G26360, AT2G26370, AT2G27590, AT2G27660, AT2G28200, AT2G28270, AT2G28450, AT2G28460, AT2G28570, AT2G28970, AT2G28990, AT2G29065,
AT2G29790, AT2G29995, AT2G30840, AT2G30850, AT2G31345, AT2G31862, AT2G31990, AT2G32090, AT2G32170, AT2G32220, AT2G32295, AT2G32350, AT2G32520, AT2G33780, AT2G33793, AT2G33847, AT2G33890, AT2G33900, AT2G33910, AT2G33930, AT2G33940, AT2G33950, AT2G33960, AT2G33970, AT2G34330,
AT2G34350, AT2G34930, AT2G35910, AT2G36255, AT2G36260, AT2G36440, AT2G37310, AT2G37440, AT2G37780, AT2G37820, AT2G38823, AT2G38870, AT2G38900, AT2G39415, AT2G39420, AT2G39518, AT2G39530, AT2G39580, AT2G39980, AT2G40113, AT2G40920, AT2G41178, AT2G41750, AT2G41810, AT2G42060,
AT2G42110, AT2G43620, AT2G43630, AT2G43760, AT2G43890, AT2G44220, AT2G44360, AT2G45360, AT2G45730, AT2G45850, AT2G46915, AT2G47890, AT3G01513, AT3G01820, AT3G01830, AT3G01920, AT3G01961, AT3G02790, AT3G03272, AT3G03280, AT3G03500, AT3G03700, AT3G04721, AT3G05390, AT3G06142,
AT3G06880, AT3G06890, AT3G08910, AT3G08920, AT3G09030, AT3G09060, AT3G09480, AT3G09490, AT3G09925, AT3G09930, AT3G09960, AT3G10250, AT3G12040, AT3G12900, AT3G12977, AT3G13310, AT3G13500, AT3G13594, AT3G13800, AT3G14140, AT3G15200, AT3G15357, AT3G15518, AT3G17070, AT3G17490,
AT3G18450, AT3G18640, AT3G18790, AT3G19430, AT3G19630, AT3G19660, AT3G19663, AT3G20380, AT3G21340, AT3G21351, AT3G21620, AT3G21650, AT3G21940, AT3G22030, AT3G22060, AT3G22510, AT3G23175, AT3G23390, AT3G24570, AT3G24610, AT3G26440, AT3G26910, AT3G27150, AT3G27400, AT3G27416,
AT3G27420, AT3G27845, AT3G28480, AT3G29034, AT3G32047, AT3G33187, AT3G42550, AT3G43890, AT3G44400, AT3G45180, AT3G45390, AT3G45440, AT3G46110, AT3G46280, AT3G46600, AT3G46690, AT3G46990, AT3G47090, AT3G47100, AT3G47110, AT3G47830, AT3G48080, AT3G48220, AT3G48240, AT3G48570,
AT3G48640, AT3G48710, AT3G49130, AT3G49370, AT3G49400, AT3G49410, AT3G50180, AT3G50210, AT3G50550, AT3G50845, AT3G50860, AT3G51057, AT3G51330, AT3G51340, AT3G51360, AT3G51440, AT3G52710, AT3G53170, AT3G54750, AT3G55050, AT3G55646, AT3G55790, AT3G56060, AT3G56410, AT3G56750,
AT3G57480, AT3G57640, AT3G57700, AT3G57960, AT3G58600, AT3G58610, AT3G58720, AT3G58940, AT3G59052, AT3G59695, AT3G59780, AT3G60290, AT3G60770, AT3G60780, AT3G61035, AT3G61763, AT3G61770, AT3G61800, AT3G62080, AT3G62120, AT3G62220, AT3G62988, AT3G63360, AT3G63380, AT4G00905,
AT4G01380, AT4G01735, AT4G01740, AT4G01890, AT4G02250, AT4G03440, AT4G03443, AT4G03460, AT4G08360, AT4G08691, AT4G08850, AT4G09120, AT4G11610, AT4G11630, AT4G11940, AT4G12010, AT4G12090, AT4G12870, AT4G13500, AT4G14385, AT4G14390, AT4G15053, AT4G15070, AT4G15563, AT4G16141,
AT4G16162, AT4G16195, AT4G16355, AT4G16563, AT4G16630, AT4G16650, AT4G17998, AT4G18000, AT4G18460, AT4G18465, AT4G19220, AT4G19460, AT4G19985, AT4G20100, AT4G20770, AT4G20820, AT4G20920, AT4G21240, AT4G22620, AT4G22640, AT4G22840, AT4G22850, AT4G22980, AT4G23460, AT4G23490,
AT4G23515, AT4G23520, AT4G23720, AT4G23740, AT4G24090, AT4G24160, AT4G24231, AT4G24290, AT4G25090, AT4G25580, AT4G26380, AT4G27190, AT4G27620, AT4G27640, AT4G27840, AT4G27852, AT4G28380, AT4G30150, AT4G30490, AT4G30640, AT4G31650, AT4G32360, AT4G33540, AT4G34150, AT4G34180,
AT4G36945, AT4G38480, AT4G38820, AT4G40011, AT5G01130, AT5G01890, AT5G04730, AT5G05400, AT5G06480, AT5G06540, AT5G06740, AT5G06990, AT5G07360, AT5G07650, AT5G07740, AT5G07770, AT5G08310, AT5G08450, AT5G08460, AT5G09630, AT5G10130, AT5G10340, AT5G10504, AT5G10605, AT5G10890,
AT5G11250, AT5G11325, AT5G11970, AT5G12120, AT5G13890, AT5G14020, AT5G14030, AT5G15260, AT5G15265, AT5G16070, AT5G16110, AT5G16170, AT5G16210, AT5G17262, AT5G18360, AT5G18370, AT5G18500, AT5G18630, AT5G19172, AT5G19230, AT5G22560, AT5G23340, AT5G23510, AT5G23989, AT5G24040,
AT5G24610, AT5G25440, AT5G25450, AT5G25970, AT5G27490, AT5G27495, AT5G28000, AT5G33330, AT5G35526, AT5G36925, AT5G36930, AT5G37210, AT5G37980, AT5G38210, AT5G38212, AT5G38250, AT5G38610, AT5G38900, AT5G38990, AT5G39020, AT5G39090, AT5G39770, AT5G40590, AT5G40595, AT5G40690,
AT5G40855, AT5G40860, AT5G41100, AT5G41170, AT5G41280, AT5G41300, AT5G41660, AT5G41860, AT5G42330, AT5G42420, AT5G42440, AT5G44090, AT5G44375, AT5G44470, AT5G44585, AT5G44910, AT5G45000, AT5G45760, AT5G46070, AT5G46260, AT5G46950, AT5G47260, AT5G47740, AT5G47980, AT5G48440,
AT5G48605, AT5G48770, AT5G48780, AT5G49555, AT5G49680, AT5G51180, AT5G51300, AT5G51380, AT5G51410, AT5G51590, AT5G51730, AT5G51800, AT5G52140, AT5G52810, AT5G52815, AT5G52820, AT5G53030, AT5G53050, AT5G53110, AT5G53486, AT5G53990, AT5G54370, AT5G54460, AT5G54760, AT5G55100,
AT5G55131, AT5G55132, AT5G55350, AT5G55560, AT5G55600, AT5G55610, AT5G57040, AT5G57230, AT5G57400, AT5G57500, AT5G58660, AT5G58720, AT5G59170, AT5G59260, AT5G59410, AT5G59500, AT5G59680, AT5G59990, AT5G60260, AT5G60270, AT5G60280, AT5G60390, AT5G60530, AT5G60760, AT5G61260,
AT5G61550, AT5G61560, AT5G62420, AT5G62610, AT5G63040, AT5G63168, AT5G63195, AT5G63200, AT5G63900, AT5G64100, AT5G64180, AT5G64830, AT5G65166, AT5G65490, AT5G65495, AT5G66240, AT5G67410, AT5G67411, AT5G67630, AT5MAT, ATAUX2-11, ATB' GAMMA, ATCS, ATECP31, ATHM2,
ATL15, ATMND1, ATPMEPCRC, ATSAC1B, ATSYTF, AUG1, BAK1, BAP2, BIA1, BPEp, BSK1, BSL1, BZIP17, CAD1, CAD6, CAM2, CAM3, CARA, CARB, CAT2, CBL6, CBL7, CCR1, CCR2, CERK1,
CHR17, CHX16, CIPK13, CK1, ckl4, CLPP5, CLV1, CNGC17, CNGC3, CNX5, CP1, CR4, CRK10, CRK11, CRK13, CRK26, CRK31, CRK34, CRK5, CRK6, CXE13, CXE20, CYCA2;3, CYCD2;1, CYP705A12,
CYP705A13, CYP705A2, CYP705A22, CYP705A25, CYP705A28, CYP705A33, CYP705A6, CYP705A9, CYP718, CYP71B2, CYP71B26, CYP71B7, CYP76C7, CYP78A8, CYP81D3, CYP81D7, CYP81D8, CYP81K1, DABB1, DAF1, DAR6, DCP5, DEL3, DG1, DL1B,
DLAH, DOF4.7, DUR3, ECA2, EDA36, EDA8, EDS5, ELF5A-3, emb1027, EMB1290, emb1513, emb1967, emb2739, emb2746, EMB2766, EMB3123, EMB3137, EMB3147, ENP, EP1, EP3, EPC1, EPF1, ERCC1, ERO1,
ERO2, ESP, ETG1, EXO70C2, EXO70H2, FBW2, FCLY, FH19, FH8, FLS4, FQR1, FRK1, FRU, FUT4, G3Pp3, G6PD4, GA2OX4, GAMMA-H2AX, GATA14, GB1, GCS1, GER1, GER2, GGPS4, GH3.9,
GH9B1, GH9B16, GH9B17, GH9B6, GLB1, GLP5, GLR2.1, GOS11, GPCR, GSA1, GSO1, GSTU10, HAE, HAOX1, HB-7, HCF107, HEMA2, hemb2, HEMG2, HINT4, HLECRK, HO4, HR3, HRD, HRS1,
HSP17.6A, HXK2, HXK3, I-2, IAA14, IAA2, IDL1, ILL3, INT3, IOS1, IPK2a, IPP2, IRT1, IRX1, ISU1, IWS1, KAC1, KAT3, Kin3, KT1, LCD, LCR39, LEA14, LECRKA4.1, LHT7,
LigB, LOG4, LOL2, LOV1, LPA1, LPPepsilon1, LSF1, LUH, LUL3, LUL4, LUT2, LYK4, LYK5, LYM2, MAPKKK14, MC2, MEA, MED6, MEE16, MEE39, MIR395f, MIR407, MIR778, MKS1, MLO12,
MLO14, MORF4, MPK17, MPK2, MRPL11, MS2, MSI1, MSRB2, MTHFR1, MTM2, MTP11, MVD1, MYB107, MYB23, MYB41, MYB4R1, NAC001, NAC044, NAK, NAXT1, NDL2, NF-YC8, NHO1, NiaP, NIP3;1,
NIP5;1, NIP6;1, NodGS, NPC1, NPL41, NPR4, NRPB12, NSL1, NTMC2T4, NUDT5, NUDX25, NYE1, OASA2, OCT2, OCT6, OGG1, OPCL1, ORP3C, ORP4A, OTP86, OVA5, PAKRP1, PAO3, PAP1, PAP9,
PBL1, PDE149, PDE337, PDIL1-3, PDX2, PEN2, PEP7, PEPKR1, PER4, PER64, PERK9, PEX11D, PEX19-1, PH1, PHF1, PHS1, PHT1;2, PHT1;3, PHT4;3, PHT4;6, PIP5K3, PIP5K9, PLL2, PLL3, PLL4,
PLL5, POLA2, PP2-A5, PP2-A7, PP2-B2, PP2-B6, PP2A-2, PPC1, PPI2, PR4, PRL, PROPEP3, PROT2, PRX52, PSAD-2, PSBW, PSK6, PSY1, PUB12, PUB14, PUB23, PUM23, PUP12, PUP14, PUP8,
PYD2, PYRB, RABA1b, RABA1e, RAP2.7, RDUF1, RHS19, RIN3, RIN4, RK3, RLP46, RPL12-C, RPM1, RPS2, RRS1, RTL1, SAE2, SAUR21, SAUR63, SCAR4, SCPL15, SCPL19, SCRL21, SD1-29, SD2-5,
SDH2-3, SDR5, SEC14, SEP1, SHI, SIEL, sks4, SLY2, SMC6A, SNL6, SOL1, SPL1, SRS2, STOP1, STT3A, SULTR1;1, SULTR1;2, SUMO3, SUT2, SWI3C, SYN1, SYP111, SYP73, SZF1, TAS1C,
TBL30, TCP20, THO7, TI1, TIP1, TOP3A, TPP, TPPC, TRX-M4, TRX2, TT8, TTA1, TTL3, TTL4, U12, U2.2, UBC33, UBP11, UGT71C5, UGT71D1, UGT72B3, UKL2, UMAMIT37, UPS1, UVH1,
UVR8, VAMP725, VAP27-1, VCL1, VSP1, VSR5, VSR6, WAKL2, WAKL4, WAKL6, WAVH2, WOX4, WRKY15, WRKY19, WRKY22, WRKY29, WRKY30, WRKY42, WRKY47, WRKY8, WRKY9, XT2, ZAT11, ZIP2
